Curated Gene Ontology annotations of one organism
Evidence codes: ISS sequence or structural similarity

glycerol kinase activity (molecular function, GO:0004370)
- glpK (Glycerol kinase): enables, ISS

glycerol metabolic process (biological process, GO:0006071)
- glpK: involved in, ISS

Organism: Nitrobacter hamburgensis X14
